Organism: Homo sapiens
Source: ChEA3 tissue library, circulatory
Content: genes co-expressed with the factor in samples of this tissue

Co-expressed genes (300):
THRA, C14orf93, MINDY1, MST1, ZNF862, WDTC1, PDK2, YPEL3, LDB1, POLL, ZNF76, OPRL1, CACFD1, NFE2L1, TMEM94, NUCB1, DLG4, KLC4, ANO8, GPR162, ZNF219, WBP1, NISCH, ENGASE, CALCOCO1,
DNAJC4, FAM171A2, CDC42EP5, JUP, SGSM2, PPOX, BBS1, VILL, RXRB, SAXO4, WFS1, ZNF358, MTMR9LP, MINK1, CHADL, SEMA4G, FAM167B, ULK1, EFNA4, SHC2, DYRK1B, GGA3, ZNF524, NHLRC4, ACBD4,
SLC16A11, ROBO3, B3GALT4, AP2A2, PRRG2, PBXIP1, IFT27, BTBD2, SGSM3, HSD17B8, MAN2B1, SMIM10L2A, NINL, MXD4, ZBTB12, TBC1D22A, LRRC75B, PACS2, ZNF775, ZSWIM8, ZNF513, FRAT1, SGSH, CLSTN3, SLC25A29,
MEGF8, USP21, NATD1, SH2B1, PLD2, KLHDC9, TACSTD2, ZDHHC1, CLEC4GP1, GNB3, ARAP1, CPT1C, BBC3, ZBTB22, KLHL22, OS9, PIGZ, CACNB3, TMEM150A, B3GNT8, TCEA2, CDH24, CDK5RAP3, PCSK4, CTA-963H5.5,
GRN, EPOR, MYPOP, GAA, CASTOR3P, CCDC159, TMEM143, STARD3, RALGDS, JMJD7, SIRT3, TSPAN9, FIGNL2, B4GAT1, TM7SF2, MFAP2, TSNAXIP1, HDAC5, ZFYVE1, CYB5D2, SPPL2B, RP11-540D14.8, TCF15, NPDC1, PPP1R9B,
TRPV4, SCRN2, RP11-949J7.8, PTOV1, SPATA25, XRCC1, WDR6, MYL6B, RP11-565P22.6, ABCG4, TMEM25, MARCHF8, SLC16A13, SSR4P1, TMEM253, FAAP100, ASPDH, PLXNB3, MARK4, CASKIN2, MVB12A, NHSL3, CTSF, MTA1, ADAMTS13,
ATAT1, HS1BP3, HSFX1, ZER1, SCNN1D, ACADVL, EFNA3, MMP25, SUFU, APBB1, GRAMD1A, NAT8B, ZNF444, FCGRT, PLD3, NOA1, ALG12, PLXNB1, ATF6B, C17orf67, INPPL1, MATCAP1, PHC1P1, LRP5, TRAPPC9,
RECQL5, RNF208, VPS9D1, TMEM240, TMUB2, SPATA20, DUSP8P5, PGLS, TMEM63B, KANK3, DELE1, DAB2IP, PRMT2, MZF1, PLEKHG5, CALHM2, NCKAP5L, ZNF687, CEL, DGCR2, ZBTB45, PSKH1, UBTD1, RGS11, TSC2,
DXO, ARHGEF37, HID1, SMARCC2, TEPSIN, TUBGCP6, CHAD, WDR24, ZMYM3, TMEM129, INO80B, ACSF2, HSD17B1P1, BMF, FAM234A, TAB1, AC129492.1, TRMT2A, TNFSF12, MPND, CPSF1, SULF2, FOXO6, ARRDC1, ZNF446,
MAN2C1, AC009336.19, BAHD1, FBXL9P, TUBG2, TMEM44, HDAC7, CMTM1, LEMD2, WASH2P, SEMA6C, SAMD10, NYAP1, C16orf86, RP11-5A19.5, FAM3D, IL17RC, MCRIP1, AC018755.16, HCFC1R1, PLA2G6, ADAMTS10, ALOX12, CCDC61, CTXN1,
NACAD, NLGN2, PIP5K1C, IFT140, ZFYVE19, CABLES1, CHKB, CASTOR1, SLC33A2, EBF4, NFATC4, WBP2, AL031664.1, TSC22D4, SUOX, THAP8, PLXND1, CORO6, SLC25A6, TTC36, AP1G2, DTX2P1, ZFTRAF1, ING4, TRIM62,
LMNTD2, MED25, ZDHHC8, CCDC188, TMCC2, AKAP8L, TBC1D3D, FBXO10, EVI5L, SLC43A1, GFOD3P, NAGLU, GPAA1P1, GPR108, RP11-1166P10.1, AC004951.5, CERS1, AK1, BORCS6, CCDC154, MAP2K5, ZNF575, CADM4, MAP3K12, ABHD17A

Transcription factor: FOXO4 (forkhead box O4)
